Organism: Homo sapiens
Source: Human Protein Atlas

Genes (2):
- KATNBL1 (katanin regulatory subunit B1 like 1)
- KIF20A (kinesin family member 20A)

Gene class: Cleavage furrow (subcellular location)
